Organism: Nakaseomyces glabratus CBS 138
Source: Candida Genome Database phenotype annotations

Genes whose perturbation gives this phenotype (4):
- AP1: null, haploid, classical genetics PMID:17046176
- ERG6 (sterol 24-C-methyltransferase): null, haploid, classical genetics PMID:39452621
- KEX2 (kexin KEX2): null, haploid, classical genetics PMID:11580846
- KRE29 (Smc5-Smc6 complex subunit KRE29): null, haploid, classical genetics PMID:16775745

Phenotype: resistance to chemicals: decreased (4-nitroquinoline N-oxide)
Parent terms: is a resistance to chemicals: decreased
